leg
Drosophila melanogaster, FlyBase phenotype annotations (phenotypic class, or the anatomical structure affected)

The walking appendages of each segment of the ventral adult external thorax.

Identifier: FBbt:00004640
Parent terms: is a appendage; part of adult thoracic segment; part of adult external thorax
Child terms with annotated genes: leg sensillum (50); leg joint (28); prothoracic leg (104); mesothoracic leg (65); metathoracic leg (67); segment of leg (209); leg muscle of leg (3); chordotonal organ of leg (7); leg anterior compartment (9); leg posterior compartment (2); leg ventral compartment (1)

Genes whose perturbation gives this phenotype (234):
- 18w: 18w<Δ1-82> PMID:7600965; 18w<Δ7-35> PMID:7600965
- ab: ab<1> PMID:7498790
- abd-A: abd-A<Hab-1> PMID:1677904; abd-A<Uab-HH1> PMID:12397101
- Abd-B: Abd-B<Uab-1> PMID:28305889; Abd-B<m.hs> (distal, ectopic) PMID:8105875; Abd-B<Uab-1> (ectopic, somatic clone) PMID:16319117; 2 more
- al (aristaless): al<ice> PMID:15680373
- amon: amon<Q178st> PMID:19559693; amon<C241Y> PMID:19559693
- Amph: amp<1>
- Antp: Antp<Ns-rvC3> (somatic clone) PMID:15013806; Antp<Ns-rvC3> PMID:9565034; Antp<hs.PHTA>; 26 more
- app: app<1> PMID:18804377
- arr: arr<αTub84B.PS> (somatic clone) PMID:24917503
- asl: asl<mecD> PMID:18854586
- Asx: Asx<ku256> (ectopic, somatic clone) PMID:17654717
- Axn: Axn<S044230> (ectopic) PMID:10073940; Axn<S044230> (somatic clone) PMID:10073940
- bab1: bab1<PR10> PMID:7910551; bab1<PR30> PMID:7910551; bab1<PR23> PMID:7910551; 2 more
- bab2: bab2<E6> PMID:11973274; bab2<E5> PMID:11973274; bab2<Ar07> PMID:23825964; 4 more
- Bap170: Bap170<G5986> PMID:18299390
- borr: borr<E133> (somatic clone) PMID:16224046
- br: br<1> PMID:14972681; br<24>; br<23>; 2 more
- Bre1: Bre1<01640> (somatic clone) PMID:15691768
- btd: btd<XG> (somatic clone) PMID:27578786
- bwl: bwl<1>
- C1GalTA: C1GalTA<EY13370> PMID:18824562
- Cdk8 (Cyclin-dependent kinase 8): Cdk8<K185> (somatic clone - Minute background) PMID:17290221
- cg: cg<1> PMID:10976041; cg<1> PMID:28305413
- Chi: Chi<e5.5> (somatic clone) PMID:15175252
- Col4a1 (Collagen type IV alpha 1): Col4a1<del.hs> PMID:8887326
- coro: coro<ex11> PMID:15090595
- crc: crc<1>; crc<1> PMID:10924469
- crol: crol<k08217> PMID:12679111; crol<k08217> PMID:10753511; crol<06470> PMID:10753511; 1 more
- crp: crp<2> PMID:2123463
- Csk: Csk<j1D8> (pharate adult stage) PMID:15254235
- ct (cut): ct<C145> (ectopic, somatic clone) PMID:18820445
- ctp: ctp<e55> PMID:8898210; ctp<e73> PMID:8898210
- CycC: CycC<Y5> (somatic clone - Minute background) PMID:17290221
- cype: cype<03771> PMID:11514451; cype<03771> (maternal effect)
- dac: dac<BDD1> PMID:15242803; dac<3> (somatic clone) PMID:11714676; dac<1> PMID:15242803; 15 more
- dachs: dachs<GC13> (somatic clone) PMID:16735478; dachs<1>; dachs<GC13> PMID:16735478; 3 more
- daw: daw<Δ1> (pharate adult stage) PMID:19241394
- dco: dco<2> PMID:10556065; dco<P103> PMID:10556065
- Ddc: Ddc<ts2> PMID:3106149; Ddc<DE1> PMID:3106149
- Delta: Delta<6B> (heat sensitive) PMID:10357942; Delta<CS20> PMID:8462854; Delta<1> PMID:17246581; 2 more
- DENR: DENR<KO> PMID:25043021
- dkl: dkl<1>
- dlg1: dlg1<18> PMID:8830775
- Dlish: Dlish<04> PMID:27692068
- Dll: Dll<7> (ectopic) PMID:10603339; Dll<3> (ectopic) PMID:10603339; Dll<1> (ectopic) PMID:10603339; 9 more
- dlt: dlt<dre1> PMID:10102271; dlt<S059504> PMID:10102271
- dop: dop<10> PMID:24803657; dop<7> PMID:24803657; dop<1> PMID:24803657; 1 more
- dpp: dpp<d41> PMID:2120113; dpp<H46> (dorsal, somatic clone) PMID:24173520; dpp<d6> (ectopic) PMID:9691040; 22 more
- dpy: dpy<TC4>
- ds: ds<1> PMID:7601355; ds<M116> PMID:7601355; ds<W> PMID:7601355; 14 more
- dsh (dishevelled): dsh<1> PMID:10357942; dsh<1> PMID:22736244; dsh<3> PMID:8756722; 4 more
- dsx: dsx<23> PMID:811500; dsx<24> PMID:811500
- E(br)121: E(br)121<Ebr121> PMID:14668390
- E(br)24: E(br)24<Ebr24> PMID:14668390
- E(br)333: E(br)333<Ebr333> PMID:14668390
- E(br)444: E(br)444<Ebr444> PMID:14668390
- e(y)3: e(y)3<4> PMID:18299390
- E(z): E(z)<Trm> (ectopic) PMID:11729158; E(z)<A691G.αTub84B.EGFP> PMID:37314226; E(z)<14> PMID:2341036
- E(zip)31-6: E(zip)31-6<31-6> PMID:14668391
- eag: eag<1> PMID:8770597
- east: east<hop-1> (maternal effect) PMID:12665554
- ebi: ebi<unspecified> PMID:22041576
- EcR: EcR<k06210> (pharate adult stage) PMID:19241394; EcR<RNAi.hs.PL> PMID:10985382
- Egfr: Egfr<f37> (somatic clone) PMID:1980740; Egfr<f24> (somatic clone) PMID:1980740; Egfr<f11> (somatic clone) PMID:1980740
- Eip93F (Ecdysone-induced protein 93F): Eip93F<5> PMID:22308414; Eip93F<6> PMID:22308414
- emc: emc<1> (somatic clone) PMID:8562423
- en: en<59> (posterior, somatic clone) PMID:6152896; en<57> (posterior, somatic clone) PMID:6152896
- endos: endos<S067006> PMID:21852956
- eor: eor<1> PMID:4204880; eor<6> PMID:4204880; eor<1>; 1 more
- esc: esc<1>
- ex: ex<l2ey> (cold sensitive); ex<697> PMID:8269855; ex<e1> PMID:8269855
- exd: exd<1> (distal, ectopic) PMID:7635057; exd<EM5> (proximal) PMID:8582279; exd<EM5> (proximal, somatic clone) PMID:8582279; 8 more
- fj (four-jointed): fj<p6> PMID:8606003; fj<p3> PMID:8606003; fj<d1> PMID:11112323; 9 more
- frc: frc<R29> PMID:16174741; frc<unspecified> (somatic clone) PMID:11533660
- frtz (fritz): frtz<unspecified> PMID:15654087
- fry: fry<02240> PMID:11526084
- ft: ft<8> (somatic clone) PMID:16735478; ft<422> (somatic clone) PMID:16996265; ft<k07918> PMID:10842062
- ftz-f1 (ftz transcription factor 1): ftz-f1<ex17> (P-stage); ftz-f1<17> PMID:10078197
- fz: fz<20> PMID:23023003; fz<21> PMID:23023003; fz<19> PMID:23023003; 4 more
- fz2: fz2<αTub84B.PS> (somatic clone) PMID:24917503
- gbb: gbb<1> PMID:9636086; gbb<4> PMID:9636086
- GlcAT-P: GlcAT-P<brv3> PMID:22132223; GlcAT-P<brv2> PMID:22132223; GlcAT-P<1> PMID:22132223; 1 more
- grn: grn<7J> (proximal, somatic clone) PMID:11044401; grn<7L> (proximal, somatic clone) PMID:11044401; grn<SPJ9> (proximal, somatic clone) PMID:11044401
- Gug (Grunge): Gug<1757> (cell non-autonomous, somatic clone, ventral) PMID:15454535; Gug<Eal15> (somatic clone) PMID:16624911; Gug<35> (somatic clone, ventral) PMID:11874908
- heca: heca<97> PMID:8575315; heca<43> PMID:8575315; heca<117> PMID:8575315; 1 more
- hep: hep<r75> (pupal stage) PMID:17301221; hep<1> PMID:10556069; hep<1>
- hfp: hfp<EP3058> PMID:14993190
- hh: hh<ts2> (heat sensitive) PMID:7969450; hh<Mrt> (distal) PMID:7867491; hh<αTub84B.PB> PMID:8145818
- Hk: Hk<1> PMID:7542775
- HnRNP-K: HnRNP-K<v4> PMID:10523673; HnRNP-K<k08305> PMID:11102372; HnRNP-K<v6> PMID:10523673; 1 more
- hpo: hpo<KC202> PMID:14502294
- Hr38: Hr38<unspecified>
- hth: hth<RNAi.UAS> (ectopic) PMID:22912416; hth<100-1> (ectopic, somatic clone) PMID:16778079; hth<Meis1-P2> (ectopic, somatic clone) PMID:11520984; 9 more
- hyd: hyd<1> (heat sensitive) PMID:402295
- hyx: hyx<2> (somatic clone) PMID:16630820; hyx<EY06898> (somatic clone) PMID:16630820
- Ipk2: Ipk2<20B> (P-stage, germline clone, maternal effect) PMID:26647185
- ix: ix<5> (male)
- Jarid2 (Jumonji, AT rich interactive domain 2): Jarid2<e03131> PMID:17970746
- jing: jing<22F3> (somatic clone) PMID:16510782
- kis: kis<k08827> PMID:9491068
- kto: kto<T241> (somatic clone - Minute background) PMID:17290221; kto<psg14> (prepupal stage) PMID:24374353
- kuz: kuz<k01405> PMID:9428413
- l(1)16Fc: l(1)16Fc<1929> PMID:2116353
- l(1)16Fe: l(1)16Fe<1> PMID:2116353
- l(1)adl1: l(1)adl1<ts1> (somatic clone)
- l(2)05271b: l(2)05271b<05271b> PMID:11102372
- l(2)gd1: l(2)gd1<SH0495> (pharate adult stage) PMID:17084358
- l(2)k10209: l(2)k10209<k10209> PMID:11102372
- l(3)68Ac: l(3)68Ac<3> PMID:3082712
- l(3)68Bf: l(3)68Bf<1> PMID:3082712; l(3)68Bf<2> PMID:3082712
- lace: lace<2> PMID:10490662; lace<k05305> PMID:10490662
- LanA (Laminin A): LanA<160> PMID:8223265; LanA<25> PMID:8223265; LanA<216> PMID:8223265; 1 more
- lawc: lawc<p1> (ectopic) PMID:10388823; lawc<p1> (ectopic) PMID:18716797
- lgs: lgs<1-5> PMID:28296634; lgs<ΔHD3> PMID:28296634; lgs<2-8> PMID:28296634
- lme: lme<1>
- lola: lola<KO.O> PMID:29212035
- M(3)80: M(3)80<1> (heat sensitive) PMID:6795082
- Mad: Mad<1-1> PMID:8681796; Mad<9-2> PMID:8681796; Mad<12> (somatic clone) PMID:12114628
- Mcr: Mcr<1> PMID:14668390
- mib1: mib1<L53> (female, germline clone) PMID:15930117; mib1<EY09780> (pharate adult stage) PMID:16093323; mib1<EY09780> PMID:15760269; 2 more
- mir-8: mir-8<Δ-M> PMID:33892772
- Mmp1: Mmp1<Q273> (pupal stage) PMID:17301221
- Mmp2: Mmp2<k00604> (pupal stage) PMID:17301221
- mnb: mnb<1> PMID:23955303
- mod: mod<L8> (somatic clone) PMID:9718368
- msf (misformed): msf<unspecified> PMID:814038
- mxc: mxc<G43> PMID:7854313; mxc<SO> PMID:7854313; mxc<1> PMID:7854313
- mys: mys<11> (somatic clone) PMID:2340808
- N: N<55e11> (heat sensitive) PMID:10357942; N<l1N-B> (somatic clone) PMID:9806911; N<l1N-3> (somatic clone) PMID:9806911; 9 more
- nompA: nompA<2> PMID:10934246; nompA<1> PMID:10934246
- nompB: nompB<1> PMID:10934246; nompB<3> PMID:10934246; nompB<2> PMID:10934246
- nompC (no mechanoreceptor potential C): nompC<a1> PMID:10934246
- nompE: nompE<1> PMID:10934246
- nompF: nompF<1> PMID:10934246
- nompI: nompI<1> PMID:10934246
- nompJ: nompJ<1> PMID:10934246
- Nrx-IV: Nrx-IV<14> PMID:8978610; Nrx-IV<319> PMID:8978610; Nrx-IV<2511> PMID:8978610; 2 more
- nub: nub<1> PMID:9326622
- opb: opb<1>
- osa: osa<308> (somatic clone, increased number) PMID:11124806
- ovo: ovo<PL107> PMID:21527259; ovo<svb-R9> (somatic clone) PMID:21527259
- pad: pad<4> PMID:16216235; pad<2> PMID:16216235; pad<3> PMID:16216235
- Pak: Pak<psg4a> (prepupal stage) PMID:24374353
- pan: pan<ER1> PMID:9039917
- pb: pb<5> (ectopic, somatic clone) PMID:15680366; pb<Q50K.hs> (heat sensitive) PMID:10322642; pb<hs.PBe> (distal, heat sensitive) PMID:9654028
- Pburs (Partner of Bursicon): Pburs<exc> PMID:22593051
- Pc (Polycomb): Pc<4> PMID:12167718; Pc<3> (ectopic) PMID:10354481; Pc<3> (ectopic) PMID:11493537
- PhKgamma: PhKγ<p185> PMID:7808409
- pk: pk<pk-sple-32> PMID:10485852; pk<pk-sple-40> PMID:10485852; pk<pk-sple-48> PMID:10485852; 43 more
- Pka-C1: Pka-C1<E95> (ectopic, somatic clone) PMID:7867064; Pka-C1<k11302> PMID:7854456; Pka-C1<H2> PMID:7867063; 2 more
- PolG1: PolG1<γ125.hs> PMID:11016831
- por: por<PB16> (distal) PMID:8985181; por<PB16> PMID:8985181
- prod: prod<k08810> (somatic clone) PMID:9009204
- Psc: Psc<hs.PS> PMID:8313990
- psq: psq<E39> PMID:8557044; psq<F112> PMID:8557044; psq<E34> PMID:8557044; 1 more
- ptc: ptc<G20> PMID:8306973; ptc<16> PMID:8306973; ptc<4> PMID:8861096; 1 more
- pubescent: pubescent<1>
- put: put<62> PMID:8700205; put<135> PMID:9504926; put<10460> (dorsal, pharate adult stage) PMID:9012514; 6 more
- px: px<1> PMID:10556047
- pygo (pygopus): pygo<S28> (distal, somatic clone) PMID:11988739; pygo<EP1076> PMID:12015286
- Rab23: Rab23<51> PMID:20124028
- rdp: rdp<1> (cold sensitive)
- rempA: rempA<1> PMID:10934246
- rempD: rempD<1> PMID:10934246
- rept (reptin): rept<psg10> (prepupal stage) PMID:24374353
- Rho1: Rho1<rev220> PMID:24222713
- rk: rk<6>; rk<4>; rk<unspecified> PMID:10471707; 2 more
- rn: rn<23> (distal) PMID:2496007; rn<X49> (distal) PMID:2496007; rn<21> (distal) PMID:2496007; 7 more
- rno: rno<2> (ectopic, somatic clone) PMID:14704181
- rp: rp<1>
- rsc: rsc<1>
- rumi: rumi<Δ26> PMID:21771811
- RYBP: RYBP<KG08683> PMID:18562658
- Sb: Sb<63b> PMID:12710964; Sb<63b> PMID:14972681; Sb<hs.PB> (heat sensitive) PMID:16322506; 5 more
- sbb: sbb<Eal17> PMID:16624911
- sbr: sbr<18>; sbr<19>
- sca: sca<BP2> PMID:2125959
- Sce: Sce<I48A.gen> PMID:26178786
- sd: sd<12> (somatic clone) PMID:17110491
- Sec61beta: Sec61β<k07836> PMID:10564656; Sec61β<07214> PMID:10564656; Sec61β<14448> (somatic clone) PMID:10564656
- Ser: Ser<RX106> PMID:10357942; Ser<Bd-3> PMID:9310337; Ser<+r83k> PMID:9310337
- SERCA: SERCA<S5> (somatic clone) PMID:10545110
- sfl: sfl<KI.mNdst2> PMID:38616954
- sgg: sgg<M1-1> (somatic clone) PMID:9056781; sgg<J11> (somatic clone) PMID:26234214; sgg<M11> PMID:7768188; 1 more
- Sh: Sh<14> PMID:16452147; Sh<14> PMID:8770597
- shakB: shakB<2>; shakB<1>
- shl: shl<1>
- sht: sht<1>
- skd: skd<T606> (somatic clone - Minute background) PMID:17290221
- slmb: slmb<1> (distal, ectopic) PMID:9461217; slmb<05415> PMID:9693144; slmb<e4-1> PMID:9693144; 4 more
- smo: smo<3> (somatic clone) PMID:12702686
- Smox: Smox<F4> (somatic clone) PMID:28315837
- Smr: Smr<BG01648> PMID:23213409
- sno: sno<7> PMID:8287794; sno<71e1> PMID:8287794; sno<6>; 1 more
- Sp1: Sp1<ΔBTD-box> (adult stage) PMID:32738261; Sp1<HR> (adult stage) PMID:32738261; Sp1<HR> PMID:27578786; 1 more
- spas: spas<5.75> PMID:15562320
- Spase12: Spase12<C24> (somatic clone) PMID:23573290
- Spl: Spl<ts>
- Sq: Sq<1>
- sqh: sqh<hs.PE> PMID:8625837; sqh<Gp6> (distal)
- ss: ss<D115.7> PMID:10433921; ss<aSp>; ss<a63c>; 3 more
- stan (starry night): stan<frz3>; stan<192>
- stmA: stmA<rev522> PMID:9883579; stmA<rev499> PMID:9883579
- su(f): su(f)<12>
- Su(z)2: Su(z)2<hs.PS> PMID:8313990
- Taldo: tal<KG> PMID:17439302; tal<1> PMID:17439302; tal<KG01680> PMID:17439302
- tar (tarry): tar<1>
- tefu: tefu<atm-2> (P-stage) PMID:15296750; tefu<atm-5> (P-stage) PMID:15296750; tefu<atm-7> (P-stage) PMID:15296750; 4 more
- TfAP-2 (Transcription factor AP-2): TfAP-2<15> (cell autonomous, somatic clone) PMID:11262225; TfAP-2<3> PMID:11262226; TfAP-2<17> PMID:11262226; 16 more
- tgo: tgo<1> (distal, somatic clone) PMID:10433921; tgo<5> (distal, somatic clone) PMID:10433921
- thick (thick): thick<1>
- thl: thl<1>
- tilD (touch insensitive larva D): tilD<2> (somatic clone) PMID:8011334
- tilK: tilK<1> (somatic clone) PMID:8011334; tilK<1>
- tkd: tkd<1>
- tkv: tkv<04415> PMID:8756722; tkv<D17> PMID:9521913; tkv<5> PMID:8700205; 3 more
- Tollo: Tollo<58> PMID:21158756; Tollo<59> PMID:21158756
- tRNA:Ser-TGA-1-1: tRNA:Ser-TGA-1-1<UGG.G26A> PMID:35143655
- tsh: tsh<i71>; tsh<md621> PMID:10842058; tsh<Fe> (ectopic) PMID:9860999; 1 more
- Uba1: Uba1<B1> PMID:19366732
- Ubx: Ubx<bxd-51j> PMID:9449463; Ubx<bx-3> PMID:9449463
- unc: unc<25> PMID:10934246
- uncl: uncl<unspecified> PMID:10934246
- ung: ung<1>
- Vang: Vang<Tbs42> PMID:9725839; Vang<14-11> PMID:9725839; Vang<A5> PMID:9725839; 4 more
- vg: vg<nw> PMID:8923297; vg<extV-75> PMID:8396062; vg<X>; 1 more
- vlc: vlc<07022> PMID:11102372
- Vps25 (Vacuolar protein sorting 25): Vps25<Pb2931> (somatic clone) PMID:16256745
- wek: wek<05271a> PMID:10471707; wek<05271a>
- wg: wg<l-12> PMID:7969450; wg<l-12> (distal, heat sensitive) PMID:12114628; wg<Act5C.PS> (somatic clone) PMID:18036784; 6 more
- wls: wls<evi-2> PMID:16678096
- y: y<2ns> PMID:10207068; y<76d28> PMID:10207100; y<2> PMID:7761470; 2 more
- yki: yki<S168A.αTub84B> (somatic clone) PMID:17889654

Further genes annotated to more specific terms (123):
- 5-SZ-3716
- Ablp (Abnormal leg pattern)
- ac (achaete)
- amos (absent MD neurons and olfactory sensilla)
- ana1 (anastral spindle 1)
- Antp::Scr
- ap (apterous)
- ash1 (absent, small, or homeotic discs 1)
- ash2 (absent, small, or homeotic discs 2)
- ats (abnormal tarsi)
- b (black)
- B-H1 (BarH1)
- B-H2 (BarH2)
- Bar (Bar)
- bowl (brother of odd with entrails limited)
- bs (blistered)
- C15 (C15)
- caps (capricious)
- Cep97 (Centrosomal protein 97kDa)
- ci (cubitus interruptus)
- corto (corto)
- cos (costa)
- crm (cramped)
- csw (corkscrew)
- Cyp18a1 (Cytochrome P450 18a1)
- D (Dichaete)
- DCTN1-p150 (Dynactin 1, p150 subunit)
- Dipr (Distal into proximal)
- Drak (Death-associated protein kinase related)
- Dsp1 (Dorsal switch protein 1)
- dve (defective proventriculus)
- eff (effete)
- fd96Ca (forkhead domain 96Ca)
- fng (fringe)
- fu (fused)
- Gart (GART trifunctional enzyme)
- Gorab (Golgin, RAB6 interacting)
- gpp (grappa)
- H (Hairless)
- Hcf (Host cell factor)
- HDAC1 (Histone deacetylase 1)
- her (hermaphrodite)
- His3
- hry (hairy)
- insc (inscuteable)
- Ir56b (Ionotropic receptor 56b)
- KG01932
- klu (klumpfuss)
- l(1)63 (lethal (1) 63)
- l(2)28Aa (lethal (2) 28Aa)
- l(2)40Fd (lethal (2) 40Fd)
- Lim1 (LIM homeobox 1)
- lin (lines)
- lolal (lola like)
- lqf (liquid facets)
- lz (lozenge)
- M(2)58F (Minute (2) 58F)
- M(3)96CF (Minute (3) 96CF)
- M(3)99E (Minute (3) 99E)
- Med (Medea)
- Metatarsi-irregular (Metatarsi irregular)
- mfs(3)G (male female sterile G)
- Mhc (Myosin heavy chain)
- mor (moira)
- nec (necrotic)
- noi (noisette)
- Nulp1 (Nuclear localized protein 1)
- nw (narrow)
- odd (odd skipped)
- Parg (Poly(ADP-ribose) glycohydrolase)
- Pcl (Polycomblike)
- pcm (pacman)
- PCNA (Proliferating cell nuclear antigen)
- pfy (puffy)
- ph-d (polyhomeotic distal)
- ph-p (polyhomeotic proximal)
- pho (pleiohomeotic)
- pod-foot (pod foot)
- Polr2A (RNA polymerase II subunit A)
- Poxn (Pox neuro)
- prt (portabella)
- pyd (polychaetoid)
- qm (quemao)
- Ras85D (Ras oncogene at 85D)
- RasGAP1 (Ras GTPase activating protein 1)
- Rcd4 (Reduction in Cnn dots 4)
- RpL15 (Ribosomal protein L15)
- rta (reduced tarsi)
- S (Star)
- sc (scute)
- scd (sex combs distal)
- Scm (Sex comb on midleg)
- Scr (Sex combs reduced)
- Sema1a (Semaphorin 1a)
- shi (shibire)
- snf (sans fille)
- sona (sol narae)
- Sox15 (Sox box protein 15)
- speck (speck)
- Su(dx) (Suppressor of deltex)
- Su(H) (Suppressor of Hairless)
- Su(var)3-7 (Suppressor of variegation 3-7)
- sv (shaven)
- sx (sexcombless)
- sxc (super sex combs)
- Sxl (Sex lethal)
- thic (thickened aristae)
- ti (tarsi irregular)
- tra (transformer)
- tra2 (transformer 2)
- Trf2 (TATA box binding protein-related factor 2)
- trh (trachealess)
- Trl (Trithorax-like)
- trn (tartan)
- trol (terribly reduced optic lobes)
- trx (trithorax)
- U2af38 (U2 small nuclear riboprotein auxiliary factor 38)
- uex (unextended)
- unc-4 (unc-4)
- vtd (verthandi)
- wapl (wings apart-like)
- wiser (wings scalloped-eyes rough)
- wupA (wings up A)
